Cell type: Memory T cell, Lymph, NorFollicular lymphoma tumormal
Species: Homo sapiens
Database: CellMarker 2.0
Cell Ontology: CL:0000813
Papers: CXCR5 + CD8 + T cells are a distinct functional subset with an antitumor activity. Leukemia 2019 (PMID 31028278)
Tissue: Lymph
Condition: NorFollicular lymphoma tumormal

Marker genes (3):
- ITGAE (integrin subunit alpha E): reported as CD103; experiment (PMID 31028278)
- CD28 (CD28 molecule): experiment (PMID 31028278)
- CD27 (CD27 molecule): experiment (PMID 31028278)
